# positive regulation of acute inflammatory response to non-antigenic stimulus

Organism: Mus musculus
Source: Gene Ontology annotations
Aspect: biological process
Evidence codes: IMP mutant phenotype

Any process that activates or increases the frequency, rate, or extent of an acute inflammatory response to a non-antigenic stimulus.

Genes annotated directly (2):
- Ffar2 (free fatty acid receptor 2): involved in, IMP PMID:23665276
- Ffar3 (free fatty acid receptor 3): involved in, IMP PMID:23665276

Identifier: GO:0002879
Synonyms: up regulation of acute inflammatory response to non-antigenic stimulus; up-regulation of acute inflammatory response to non-antigenic stimulus; upregulation of acute inflammatory response to non-antigenic stimulus
Parent terms: is a positive regulation of acute inflammatory response; is a regulation of acute inflammatory response to non-antigenic stimulus
Regulates: positively regulates acute inflammatory response to non-antigenic stimulus
